# Esophageal Stricture

Organism: Homo sapiens
Source: Harmonizome dataset DisGeNET Gene-Disease Associations
Set type: disease
Association: gene-disease associations curated from genetic association studies
Measurement: genetic association by data aggregation from genome-wide association and other genetic association studies

A pathological narrowing of the esophagus that is caused by the development of a ring of scar tissue that constricts the esophageal lumen. (Human Phenotype Ontology, HP_0002043)

Genes (19):
- AAAS (aladin WD repeat nucleoporin)
- CEACAM5 (CEA cell adhesion molecule 5)
- CHST15 (carbohydrate sulfotransferase 15)
- COL7A1 (collagen type VII alpha 1 chain)
- DKC1 (dyskerin pseudouridine synthase 1)
- FERMT1 (FERM domain containing kindlin 1)
- HLA-B (major histocompatibility complex, class I, B)
- IKZF1 (IKAROS family zinc finger 1)
- IL6 (interleukin 6)
- KIT (KIT proto-oncogene, receptor tyrosine kinase)
- LAMA3 (laminin subunit alpha 3)
- LAMB3 (laminin subunit beta 3)
- LAMC2 (laminin subunit gamma 2)
- MMP1 (matrix metallopeptidase 1)
- NHP2 (NHP2 ribonucleoprotein)
- NOP10 (NOP10 ribonucleoprotein)
- SOD2 (superoxide dismutase 2)
- TERT (telomerase reverse transcriptase)
- TMSB4X (thymosin beta 4 X-linked)

Link: https://www.disgenet.org/browser/0/1/0/C4551650
